Pulmonary arteriovenous malformation
Homo sapiens, Enrichr library Rare Diseases GeneRIF ARCHS4 Predictions

Set type: genes associated with a disease
Resource: https://www.ncbi.nlm.nih.gov/gene/about-generif

Genes (200):
ABL1, ACTN1, ACTN4, ADAM9, ADD1, ADGRA2, ADGRF5, AFF4, AHNAK, AKAP13, ANO6, APLP2, APP, ARAP1, ARAP3, ARHGAP31, ARHGEF11, ARHGEF12, ARHGEF2, ATP11B, ATP2B4, BLTP2, CAPN2, CAST, CAVIN1,
CD93, CDC42BPB, CDC50A, CDH5, CHPF2, CIC, CLEC14A, CLIC4, CNOT12, COL4A2, CPD, CRIM1, CTDSP2, CTNNA1, CTNND1, DCHS1, DDX17, DENND5A, DNM2, DOCK1, DYSF, ECE1, EFEMP1, EHBP1L1, EHD2,
ELF4, EPAS1, ERBIN, ESYT2, EVC, FLII, FLNA, FLNB, FNDC3B, FOSL2, FURIN, GALNT10, GASK1B, GNAI2, GNG12, GNS, GPR107, H6PD, HDLBP, HEG1, HIPK3, HSPG2, IGF2R, IL13RA1, IL6ST,
INPPL1, IQGAP1, ISY1-RAB43, ITGA5, ITGAV, ITGB1, JCAD, KCTD12, KDM2A, KDM3B, KDM5C, KHNYN, KIF13A, KIRREL1, KLF13, LAMA4, LAMB1, LAMB2, LAMC1, LAMP1, LASP1, LATS2, LRP1, LRP10, LTBP2,
MACF1, MAP3K3, MAPKAPK2, MCAM, MCL1, MED13L, MGAT1, MICAL2, MMP14, MPRIP, MRC2, MSN, MYH9, MYO1C, MYO9B, MYOF, NCOR2, NDST1, NEK7, NFE2L1, NIBAN2, NID1, NOTCH2, NRP1, NUCB1,
NUFIP2, PALM2AKAP2, PBX2, PCNX1, PDGFB, PDGFRB, PECAM1, PHC2, PICALM, PLEKHO2, PLXND1, PNPLA6, PTPRB, PTPRM, PXDC1, PXDN, PXN, RAPGEF1, RHOB, RNF169, ROBO4, SASH1, SBNO2, SEC61A1, SELENON,
SH3BP5L, SH3PXD2B, SKI, SLC12A4, SLK, SNX18, SNX33, SPTBN1, STRN, SUPT6H, TACC1, TANC1, TAOK2, TBC1D2B, TEP1, TFE3, TGFBR2, TGOLN2, THBS1, TIE1, TIMP2, TLN1, TLR4, TM9SF3, TMBIM1,
TMEM127, TNS1, TNS3, TPM4, TRAPPC10, TRIM8, TRIO, TRIP12, TTYH3, UBE2H, UBR4, UGGT1, UTRN, VIM, VPS13D, VWF, WDFY3, WDR1, WDR26, WNK1, ZDHHC5, ZMIZ1, ZNF592, ZSWIM8, ZYX
